Leber congenital amaurosis 2
Homo sapiens, Alliance of Genome Resources disease annotations

A Leber congenital amaurosis that is characterized by night blindness, some transient improvement in vision, and eventual progressive visual loss and has material basis in mutation in the RPE65 gene on chromosome 1.

Identifier: DOID:0110016
Synonyms: amaurosis congenita of Leber II; EARLY-ONSET RETINAL DYSTROPHY; LCA2; Leber congenital amaurosis type 2; Leber congenital amaurosis type II
Parent terms: is a autosomal recessive disease; is a Leber congenital amaurosis
Evidence codes: IAGP association of genotype and phenotype; IEA electronic annotation; IMP mutant phenotype

Associated genes (1):
- RPE65 (retinoid isomerohydrolase RPE65): implicated, IMP PMID:16505056; IAGP | implicated via orthology, IEA based on Rpe65 (Mmu)
